Organism: Candida dubliniensis CD36
Source: Gene Ontology annotations
Aspect: biological process
Evidence codes: IEA electronic annotation

Genes annotated directly (2):
- CD36_16220 (putative mannan endo-1,6-alpha-mannosidase): acts upstream of or within, IEA
- DFG5 (putative mannan endo-1,6-alpha-mannosidase): acts upstream of or within, IEA

Further genes annotated to more specific terms (6):
CD36_18990, GND1, GPM2, CDC19, TPI1, GLK4

GO term: carbohydrate catabolic process
The chemical reactions and pathways resulting in the breakdown of carbohydrates, any of a group of organic compounds based of the general formula Cx(H2O)y.
Identifier: GO:0016052
Synonyms: carbohydrate breakdown; carbohydrate catabolism; carbohydrate degradation; catabolic carbohydrate metabolic process; catabolic carbohydrate metabolism
Parent terms: is a carbohydrate metabolic process; is a catabolic process
Child terms with annotated genes: glycolytic process (6); monosaccharide catabolic process (2)
